Organism: Homo sapiens
Source: Harmonizome dataset DGIdb Drug Targets 2026
Set type: drug
Association: protein-drug associations by data aggregation and curation
Measurement: association by data aggregation

Genes (9):
MPHOSPH8, POLH, RECQL, APEX1, POLB, FEN1, POLI, POLK, EHMT2

Set: HISPIDIN
Fungal metabolite first found in basidiomycete Inonotus hispidus (formerly Polyporus hispidus). (Chemical Entities of Biological Interest Ontology, CHEBI_36332)
Link: https://dgidb.org/results?searchType=drug&searchTerms=HISPIDIN
